Organism: Mus musculus
Source: Rat Genome Database disease ontology annotations
Further genes annotated only to more specific terms: 2810
Evidence codes: IAGP association of genotype and phenotype; ISO sequence orthology

Genes annotated directly (10):
- Ager (advanced glycosylation end product-specific receptor): ISO from CTD PMID:24036142
- Alb (albumin): ISO from CTD PMID:17169978
- Gip (gastric inhibitory polypeptide): ISO PMID:3892654
- Hmox1 (heme oxygenase 1): ISO from CTD PMID:18784349
- Hnf1b (HNF1 homeobox B): ISO PMID:15068978
- Il6 (interleukin 6): IAGP PMID:18772604
- Lepr (leptin receptor): ISO from CTD PMID:3519326
- Msln (mesothelin): ISO PMID:19843662
- Pomc (pro-opiomelanocortin-alpha): ISO from CTD PMID:6143199
- Spp1 (secreted phosphoprotein 1): ISO from CTD PMID:20495387

Disease: pancreas disease
An endocrine system disease that is located in the pancreas.
Identifier: DOID:26
Synonyms: pancreatic disease; pancreatic diseases
Parent terms: is a endocrine system disease; is a gastrointestinal system disease
Child terms with annotated genes: pancreatic agenesis (4); renal-hepatic-pancreatic dysplasia (2); annular pancreas (2); neurohypophyseal diabetes insipidus (2); exocrine pancreatic insufficiency (24); opisthorchiasis (3); endocrine pancreas disease (478); cystic fibrosis (105); pancreatitis (222); Pancreatic Fistula (1); Pancreatic Neoplasms (2263); Pancreatic Lipase Deficiency (1); Infantile-Onset Multisystem Neurologic, Endocrine, and Pancreatic Disease (2); Pancreatic Cyst (6)
